regulation of cellular component size
Drosophila melanogaster, Gene Ontology annotations

A process that modulates the size of a cellular component.

Identifier: GO:0032535
Parent terms: is a cellular component organization; is a regulation of anatomical structure size
Child terms with annotated genes: regulation of cell size (100); regulation of myofibril size (2); regulation of autophagosome size (2); regulation of actin filament length (48); regulation of cell projection size (2); regulation of nucleus size (2)
Aspect: biological process
Evidence codes: IEA electronic annotation

Genes annotated directly (1):
- Lst8 (Lst8): involved in, IEA

Further genes annotated to more specific terms (153):
Abl, Abp1, Akt, Alk, AMPKalpha, AQP, Arpc5, atl, Atx2, Best1, bif, bru1, Btk, btl, btsz, Cad96Ca, Cad99C, CadN, Cdc42, CG10177, CG10738, CG1227, CG31715, CG32066, CG4230,
CG43737, CG6891, CG7423, CG9288, chic, chico, Cip4, conu, Cortactin, cpa, cpb, Cyfip, DAAM, Desat1, dia, dop, drk, dsh, Erk7, fliI, flr, Fmr1, foxo, fz, Gcn2,
gek, Gel, gig, Girdin, GMF, gt, hppy, Hr51, HSPC300, icln, Ilp2, Iml1, InR, IRSp53, Kank, ksr, kuz, LamC, Lamtor4, Lar, Lasp, lic, Liprin-alpha, Madm, MAPk-Ak2,
mbt, Mekk1, mio, mir-bft, mora, mTor, mv, mwh, Myb, Myc, Myt1, Naa80, Nach, ninaC, Nipped-B, Nprl2, Nprl3, Nup44A, Nup62, Nup93-1, nwk, p38a, p38b, path, pbl,
Pdk1, Pi3K21B, Pi3K92E, pico, pk, PsGEF, Pten, Pvf2, Pvf3, Pvr, qua, Rac1, Rack1, raptor, Ras85D, RasGAP1, Rbf, Rheb, RhoGAP1A, RhoGAP92B, RhoGAPp190, rictor, rl, S6k, sals,
Seipin, Sema1a, shot, sNPF, Sos, spas, spict, spoon, Src64B, ssh, Stacl, stan, stg, Svil, tap, Tctp, Thor, tmod, trbl, Tsc1, twf, Vang, Vrp1, WASp, Whamy,
Wnk, Wnt5, Ythdf
